systemic lupus erythematosus
Xenopus laevis, Alliance of Genome Resources disease annotations

A lupus erythematosus that is an inflammation of connective tissue marked by skin rashes, joint pain and swelling, inflammation of the kidneys and inflammation of the tissue surrounding the heart.

Identifier: DOID:9074
Synonyms: disseminated lupus erythematosus; Libman Sacks disease; lupus erythematosus disseminatus; SLE; SLEH1; SLE - systemic lupus erythematosus
Parent terms: is a connective tissue disease; is a lupus erythematosus; is a Inflammation
Child terms with annotated genes: lupus nephritis (41)
Evidence codes: IEA electronic annotation

Associated genes (115):
- cfh.L (complement factor H L homeolog): implicated via orthology, IEA based on CFH (Hsa)
- snrpd2.L (small nuclear ribonucleoprotein D2 polypeptide L homeolog): implicated via orthology, IEA based on SNRPD2 (Hsa)
- epor.L (erythropoietin receptor L homeolog): implicated via orthology, IEA based on EPOR (Hsa)
- rpl12.L (ribosomal protein L12 L homeolog): implicated via orthology, IEA based on RPL12 (Hsa)
- snrpd1.L (small nuclear ribonucleoprotein D1 polypeptide L homeolog): implicated via orthology, IEA based on SNRPD1 (Hsa)
- tab3.L (TGF-beta activated kinase 1 (MAP3K7) binding protein 3 L homeolog): marker via orthology, IEA based on TAB3 (Hsa)
- il1b.S (interleukin 1 beta S homeolog): implicated via orthology, IEA based on IL1B (Hsa)
- il21r.L (interleukin 21 receptor L homeolog): implicated via orthology, IEA based on IL21R (Hsa)
- chaf1a.S (chromatin assembly factor 1 subunit A S homeolog): implicated via orthology, IEA based on CHAF1A (Hsa)
- ppp2r2b.S (protein phosphatase 2 regulatory subunit B, beta S homeolog): marker via orthology, IEA based on PPP2R2B (Hsa)
- irf8.L (interferon regulatory factor 8 L homeolog): implicated via orthology, IEA based on IRF8 (Hsa)
- crp.2.L (C-reactive protein, pentraxin-related, gene 2 L homeolog): implicated via orthology, IEA based on CRP (Hsa)
- pdcd1.L (programmed cell death 1 L homeolog): implicated via orthology, IEA based on PDCD1 (Hsa)
- sod2.S (superoxide dismutase 2 S homeolog): implicated via orthology, IEA based on SOD2 (Hsa)
- mki67.L (marker of proliferation Ki-67 L homeolog): marker via orthology, IEA based on MKI67 (Hsa)
- cd40lg.L (CD40 ligand (TNF superfamily, member 5, hyper-IgM syndrome) L homeolog): marker via orthology, IEA based on CD40LG (Hsa)
- clu.L (clusterin L homeolog): marker via orthology, IEA based on CLU (Hsa)
- cast.L (calpastatin L homeolog): implicated via orthology, IEA based on CAST (Hsa)
- p2ry12.L (purinergic receptor P2Y, G-protein coupled, 12 L homeolog): marker via orthology, IEA based on P2RY12 (Hsa)
- blk.L (BLK proto-oncogene, Src family tyrosine kinase L homeolog): implicated via orthology, IEA based on BLK (Hsa)
- il1b.L (interleukin 1 beta L homeolog): implicated via orthology, IEA based on IL1B (Hsa)
- f2.S (coagulation factor II, thrombin S homeolog): implicated via orthology, IEA based on F2 (Hsa)
- vim.2.L (vimentin, gene 2 L homeolog): implicated via orthology, IEA based on VIM (Hsa)
- il10.L (interleukin 10 L homeolog): implicated via orthology, IEA based on IL10 (Hsa)
- chaf1a.L (chromatin assembly factor 1 subunit A L homeolog): implicated via orthology, IEA based on CHAF1A (Hsa)
- apoa1.L (apolipoprotein A-I L homeolog): implicated via orthology, IEA based on APOA1 (Hsa)
- stat4.L (signal transducer and activator of transcription 4 L homeolog): implicated via orthology, IEA based on STAT4 (Hsa)
- mki67.S (marker of proliferation Ki-67 S homeolog): marker via orthology, IEA based on MKI67 (Hsa)
- esr2.L (estrogen receptor 2 L homeolog): implicated via orthology, IEA based on ESR2 (Hsa) | marker via orthology, IEA based on ESR2 (Hsa)
- ina.L (internexin neuronal intermediate filament protein alpha L homeolog): implicated via orthology, IEA based on INA (Hsa)
- tnf.S (tumor necrosis factor S homeolog): implicated via orthology, IEA based on TNF (Hsa)
- rpl14.S (ribosomal protein L14 S homeolog): implicated via orthology, IEA based on RPL14 (Hsa)
- tap2.L (transporter 2, ATP-binding cassette, sub-family B (MDR/TAP) L homeolog): implicated via orthology, IEA based on TAP2 (Hsa)
- vim.S (vimentin S homeolog): implicated via orthology, IEA based on VIM (Hsa)
- hspa1a.L (heat shock protein family A (Hsp70) member 1A L homeolog): implicated via orthology, IEA based on HSPA1A (Hsa)
- dnmt1.L (DNA methyltransferase 1 L homeolog): marker via orthology, IEA based on DNMT1 (Hsa)
- dnase1l3.L (deoxyribonuclease 1l3 L homeolog): implicated via orthology, IEA based on DNASE1L3 (Hsa)
- sell.L (selectin L L homeolog): marker via orthology, IEA based on SELL (Hsa)
- rpl14.L (ribosomal protein L14 L homeolog): implicated via orthology, IEA based on RPL14 (Hsa)
- klkb1.L (kallikrein B1 L homeolog): implicated via orthology, IEA based on KLKB1 (Hsa)
- ca2.S (carbonic anhydrase 2 S homeolog): implicated via orthology, IEA based on CA2 (Hsa)
- dnmt1.S (DNA methyltransferase 1 S homeolog): marker via orthology, IEA based on DNMT1 (Hsa)
- c4a.L (complement C4A (Rodgers blood group) L homeolog): implicated via orthology, IEA based on C4A (Hsa)
- apoa1.S (apolipoprotein A-I S homeolog): implicated via orthology, IEA based on APOA1 (Hsa)
- c2.L (complement C2 L homeolog): marker via orthology, IEA based on C2 (Hsa)
- hspd1.S (heat shock protein family D (Hsp60) member 1 S homeolog): marker via orthology, IEA based on HSPD1 (Hsa)
- tab2.S (TGF-beta activated kinase 1 (MAP3K7) binding protein 2 S homeolog): marker via orthology, IEA based on TAB2 (Hsa)
- pdcd1.S (programmed cell death 1 S homeolog): implicated via orthology, IEA based on PDCD1 (Hsa)
- rpl12.S (ribosomal protein L12 S homeolog): implicated via orthology, IEA based on RPL12 (Hsa)
- vim.L (vimentin L homeolog): implicated via orthology, IEA based on VIM (Hsa)
- irf5.L (interferon regulatory factor 5 L homeolog): implicated via orthology, IEA based on IRF5 (Hsa)
- cd40.L (CD40 molecule, TNF receptor superfamily member 5 L homeolog): implicated via orthology, IEA based on CD40 (Hsa)
- ldlr.S (low density lipoprotein receptor S homeolog): marker via orthology, IEA based on LDLR (Hsa)
- tab3.S (TGF-beta activated kinase 1 (MAP3K7) binding protein 3 S homeolog): marker via orthology, IEA based on TAB3 (Hsa)
- crp.L (C-reactive protein, pentraxin-related L homeolog): implicated via orthology, IEA based on CRP (Hsa)
- vcam1.L (vascular cell adhesion molecule 1 L homeolog): marker via orthology, IEA based on VCAM1 (Hsa)
- cyp1a1.L (cytochrome P450 family 1 subfamily A member 1 L homeolog): implicated via orthology, IEA based on CYP1A1 (Hsa)
- slc11a1.L (solute carrier family 11 member 1 L homeolog): implicated via orthology, IEA based on SLC11A1 (Hsa)
- il10.S (interleukin 10 S homeolog): implicated via orthology, IEA based on IL10 (Hsa)
- c3.S (complement C3 S homeolog): implicated via orthology, IEA based on C3 (Hsa)
- fas.S (Fas cell surface death receptor S homeolog): implicated via orthology, IEA based on FAS (Hsa) | marker via orthology, IEA based on FAS (Hsa)
- crp.2.S (C-reactive protein, pentraxin-related, gene 2 S homeolog): implicated via orthology, IEA based on CRP (Hsa)
- ina.S (internexin neuronal intermediate filament protein alpha S homeolog): implicated via orthology, IEA based on INA (Hsa)
- tnfrsf1a.S (TNF receptor superfamily member 1A S homeolog): marker via orthology, IEA based on TNFRSF1A (Hsa)
- cyp1a1.S (cytochrome P450 family 1 subfamily A member 1 S homeolog): implicated via orthology, IEA based on CYP1A1 (Hsa)
- tnf.L (tumor necrosis factor L homeolog): implicated via orthology, IEA based on TNF (Hsa)
- ldlr.L (low density lipoprotein receptor L homeolog): marker via orthology, IEA based on LDLR (Hsa)
- cd40lg.S (CD40 ligand (TNF superfamily, member 5, hyper-IgM syndrome) S homeolog): marker via orthology, IEA based on CD40LG (Hsa)
- c3.L (complement C3 L homeolog): implicated via orthology, IEA based on C3 (Hsa)
- snrnp70.S (small nuclear ribonucleoprotein, U1 70kDa subunit S homeolog): implicated via orthology, IEA based on SNRNP70 (Hsa)
- irf5.S (interferon regulatory factor 5 S homeolog): implicated via orthology, IEA based on IRF5 (Hsa)
- tlr7.L (toll like receptor 7 L homeolog): implicated via orthology, IEA based on TLR7 (Hsa)
- bank1.L (B cell scaffold protein with ankyrin repeats 1 L homeolog): implicated via orthology, IEA based on BANK1 (Hsa)
- hspd1.L (heat shock protein family D (Hsp60) member 1 L homeolog): marker via orthology, IEA based on HSPD1 (Hsa)
- snrpd3.S (small nuclear ribonucleoprotein D3 polypeptide S homeolog): implicated via orthology, IEA based on SNRPD3 (Hsa)
- ctla4.L (cytotoxic T-lymphocyte associated protein 4 L homeolog): implicated via orthology, IEA based on CTLA4 (Hsa)
- snrpc.S (small nuclear ribonucleoprotein polypeptide C S homeolog): implicated via orthology, IEA based on SNRPC (Hsa)
- cd40.S (CD40 molecule, TNF receptor superfamily member 5 S homeolog): implicated via orthology, IEA based on CD40 (Hsa)
- irf8.S (interferon regulatory factor 8 S homeolog): implicated via orthology, IEA based on IRF8 (Hsa)
- ciita.L (class II, major histocompatibility complex, transactivator L homeolog): implicated via orthology, IEA based on CIITA (Hsa)
- mmp1.L (matrix metallopeptidase 1 L homeolog): marker via orthology, IEA based on MMP1 (Hsa)
- sod2.L (superoxide dismutase 2 L homeolog): implicated via orthology, IEA based on SOD2 (Hsa)
- ca2.L (carbonic anhydrase 2 L homeolog): implicated via orthology, IEA based on CA2 (Hsa)
- hspa1a.S (heat shock protein family A (Hsp70) member 1A S homeolog): implicated via orthology, IEA based on HSPA1A (Hsa)
- cfh.S (complement factor H S homeolog): implicated via orthology, IEA based on CFH (Hsa)
- ptpn22.L (protein tyrosine phosphatase non-receptor type 22 L homeolog): implicated via orthology, IEA based on PTPN22 (Hsa)
- sell.S (selectin L S homeolog): marker via orthology, IEA based on SELL (Hsa)
- dnase1l3.S (deoxyribonuclease 1l3 S homeolog): implicated via orthology, IEA based on DNASE1L3 (Hsa)
- f2.L (coagulation factor II, thrombin L homeolog): implicated via orthology, IEA based on F2 (Hsa)
- ifng.S (interferon gamma S homeolog): marker via orthology, IEA based on IFNG (Hsa)
- prf1.L (perforin 1 L homeolog): marker via orthology, IEA based on PRF1 (Hsa)
- snrnp70.L (small nuclear ribonucleoprotein, U1 70kDa subunit L homeolog): implicated via orthology, IEA based on SNRNP70 (Hsa)
- ifng.L (interferon gamma L homeolog): marker via orthology, IEA based on IFNG (Hsa)
- snrpd3.L (small nuclear ribonucleoprotein D3 polypeptide L homeolog): implicated via orthology, IEA based on SNRPD3 (Hsa)
- tlr9.L (toll like receptor 9 L homeolog): implicated via orthology, IEA based on TLR9 (Hsa)
- crp.4.L (C-reactive protein, pentraxin-related, gene 4 L homeolog): implicated via orthology, IEA based on CRP (Hsa)
- mmd.L (monocyte to macrophage differentiation-associated L homeolog): marker via orthology, IEA based on MMD (Hsa)
- cast.S (calpastatin S homeolog): implicated via orthology, IEA based on CAST (Hsa)
- p2ry12.S (purinergic receptor P2Y, G-protein coupled, 12 S homeolog): marker via orthology, IEA based on P2RY12 (Hsa)
- ciita.S (class II, major histocompatibility complex, transactivator S homeolog): implicated via orthology, IEA based on CIITA (Hsa)
- adamts13.L (ADAM metallopeptidase with thrombospondin type 1 motif 13 L homeolog): marker via orthology, IEA based on ADAMTS13 (Hsa)
- selp.L (selectin P L homeolog): marker via orthology, IEA based on SELP (Hsa)
- vcam1.S (vascular cell adhesion molecule 1 S homeolog): marker via orthology, IEA based on VCAM1 (Hsa)
- ppp2r2b.L (protein phosphatase 2 regulatory subunit B, beta L homeolog): marker via orthology, IEA based on PPP2R2B (Hsa)
- tab2.L (TGF-beta activated kinase 1 (MAP3K7) binding protein 2 L homeolog): marker via orthology, IEA based on TAB2 (Hsa)
- selp.S (selectin P S homeolog): marker via orthology, IEA based on SELP (Hsa)
- mmp1.S (matrix metallopeptidase 1 S homeolog): marker via orthology, IEA based on MMP1 (Hsa)
- tnfrsf1a.L (TNF receptor superfamily member 1A L homeolog): marker via orthology, IEA based on TNFRSF1A (Hsa)
- mbl2.L (mannose binding lectin 2 L homeolog): implicated via orthology, IEA based on MBL2 (Hsa)
- hspa1l.S (heat shock protein family A (Hsp70) member 1 like S homeolog): implicated via orthology, IEA based on HSPA1L (Hsa)
- snrpd1.S (small nuclear ribonucleoprotein D1 polypeptide S homeolog): implicated via orthology, IEA based on SNRPD1 (Hsa)
- ctla4.S (cytotoxic T-lymphocyte associated protein 4 S homeolog): implicated via orthology, IEA based on CTLA4 (Hsa)
- gstm1.S (glutathione S-transferase mu 1 S homeolog): implicated via orthology, IEA based on GSTM1 (Hsa)
- il21r.S (interleukin 21 receptor S homeolog): implicated via orthology, IEA based on IL21R (Hsa)
- ca1.L (carbonic anhydrase I L homeolog): implicated via orthology, IEA based on CA1 (Hsa)

Further genes annotated to more specific terms (16):
cfb.L, cfb.S, col1a1.L, col1a1.S, csf1.S, egf.L, mpo.L, mpo.S, nr3c1.L, nr3c1.S, otub1.L, otub1.S, snrpe.L, snrpe.S, tnfrsf11b.L, tnfrsf11b.S
